# HIV-1 Nef: Negative effector of Fas and TNF-alpha

Organism: Mus musculus
Source: NCI-Nature Pathway Interaction Database, Enrichment Map gene sets
Note: members projected from human orthologs

Genes (32):
- Apaf1 (apoptotic peptidase activating factor 1)
- Bag4 (BCL2-associated athanogene 4)
- Bcl2 (B cell leukemia/lymphoma 2)
- Bid (BH3 interacting domain death agonist)
- Birc3 (baculoviral IAP repeat-containing 3)
- Casp2 (caspase 2)
- Casp3 (caspase 3)
- Casp6 (caspase 6)
- Casp7 (caspase 7)
- Casp8 (caspase 8)
- Casp9 (caspase 9)
- Cd247 (CD247 antigen)
- Cflar (CASP8 and FADD-like apoptosis regulator)
- Chuk (conserved helix-loop-helix ubiquitous kinase)
- Cradd (CASP2 and RIPK1 domain containing adaptor with death domain)
- Daxx (Fas death domain-associated protein)
- Fadd (Fas associated via death domain)
- Fas (Fas cell surface death receptor)
- Fasl (Fas ligand)
- Map2k7 (mitogen-activated protein kinase kinase 7)
- Map3k14 (mitogen-activated protein kinase kinase kinase 14)
- Map3k5 (mitogen-activated protein kinase kinase kinase 5)
- Mapk8 (mitogen-activated protein kinase 8)
- Nfkb1 (nuclear factor of kappa light polypeptide gene enhancer in B cells 1, p105)
- Nfkbia (nuclear factor of kappa light polypeptide gene enhancer in B cells inhibitor, alpha)
- Rela (Rela proto-oncogene, NFKB subunit)
- Ripk1 (receptor (TNFRSF)-interacting serine-threonine kinase 1)
- Tnf (tumor necrosis factor)
- Tnfrsf1a (tumor necrosis factor receptor superfamily, member 1a)
- Tradd (TNFRSF1A-associated via death domain)
- Traf1 (TNF receptor-associated factor 1)
- Traf2 (TNF receptor-associated factor 2)
